# oxidoreductase activity, acting on peroxide as acceptor (GO:0016684)

Organism: Mus musculus
Source: miEAA, GO Annotations indirect mature

microRNAs (2):
mmu-let-7b-5p, mmu-miR-9-5p
